catechol O-methyltransferase activity
Mus musculus, Gene Ontology annotations

Catalysis of the reaction: a catechol + S-adenosyl-L-methionine = a guaiacol + H+ + S-adenosyl-L-homocysteine. Acts on catechols and on catecholamines such as adrenaline or noradrenaline.

Identifier: GO:0016206
Parent terms: is a O-methyltransferase activity; is a S-adenosylmethionine-dependent methyltransferase activity
Aspect: molecular function
Evidence codes: IBA biological aspect of ancestor; IDA direct assay; IEA electronic annotation; IMP mutant phenotype; ISO sequence orthology; ISS sequence or structural similarity

Genes annotated directly (2):
- Comt (catechol-O-methyltransferase): enables, IDA PMID:12188925; IDA PMID:17724020; IDA PMID:20374420; IDA PMID:20618449; 10 more
- Tomt (transmembrane O-methyltransferase): enables, IDA PMID:18794526; IEA; IBA
